thap1
Homo sapiens, Harmonizome dataset GeneRIF Biological Term Annotations

THAP domain containing, apoptosis associated protein 1. The protein encoded by this gene contains a THAP domain, a conserved DNA-binding domain. This protein colocalizes with the apoptosis response protein PAWR/PAR-4 in promyelocytic leukemia (PML) nuclear bodies, and functions as a proapoptotic factor that links PAWR to PML nuclear bodies. Alternatively spliced transcript variants encoding distinct isoforms have been observed. [provided by RefSeq, Jul 2008] (NCBI Entrez Gene Database, 55145)

Set type: biological term
Association: gene-biological term associations from literature-supported statements describing functions of genes
Measurement: association by literature curation

Genes (6):
GNAL HCFC1 OGT SLC20A2 THAP1 TOR1A
